# positive regulation of mitochondrial calcium ion concentration

Organism: Bos taurus
Source: Gene Ontology annotations
Aspect: biological process
Evidence codes: IEA electronic annotation; ISS sequence or structural similarity

Any process that increases the concentration of calcium ions in mitochondria.

Genes annotated directly (4):
- MCU (mitochondrial calcium uniporter): involved in, IEA
- MCUR1 (mitochondrial calcium uniporter regulator 1): involved in, IEA
- MICU1 (mitochondrial calcium uptake 1): involved in, ISS
- TGM2 (transglutaminase 2): involved in, IEA

Identifier: GO:0051561
Synonyms: elevation of calcium ion concentration in mitochondria; elevation of calcium ion concentration in mitochondrion; elevation of mitochondrial calcium ion concentration; mitochondrial calcium ion concentration elevation
Parent terms: is a mitochondrial calcium ion homeostasis
